Organism: Homo sapiens
Source: DGIdb

Targets (6):
- HTR4 (5-hydroxytryptamine receptor 4): agonist; ChEMBL
- RAD52 (RAD52 DNA repair protein): DTC
- IDH1 (isocitrate dehydrogenase (NADP(+)) 1): DTC
- ATXN2 (ataxin 2): DTC
- UBE2N (ubiquitin conjugating enzyme E2 N): DTC
- PAX8 (paired box 8): DTC

Compound: TEGASEROD MALEATE
